Organism: Homo sapiens
Source: Harmonizome dataset DepMap CRISPR Gene Dependency
Set type: cell line
Association: gene-cell line associations by sensitivity of cell line to gene knockdown
Measurement: relative cell proliferation

Genes (1059):
C5orf46, C1orf185, MBLAC2, RPUSD1, RSPO3, ARMH2, KANK3, GNPTG, EOLA2, ZNF746, TRIM27, MRGPRG, BDKRB1, PPFIA2, PLK5, PGM2, PRRC2B, PON3, LCP2, TTLL4, GRIA4, SLC12A3, AHSP, USP53, ZNF668,
ABCA3, NKX2-4, RNF167, POU3F2, PRSS58, ASB4, GBP1, PARP16, KLHDC10, TRANK1, ZNF549, NAT1, ZIK1, HINT2, LY6D, CMBL, ZSWIM1, MAP9, GCM2, TRIML2, EIF4A2, KLHL28, TKTL2, CIDEA, NICOL1,
CD36, WDFY2, CNST, DIO2, USP47, MFAP2, CASP4, ACTL7B, GAS2L1, DLGAP4, NHSL3, HELB, BMP15, MTMR12, ASL, HLA-G, TEKT5, MAP1B, CENPV, PHKA1, MT3, CTNNA2, KCNK18, ZKSCAN3, PLEKHB2,
ETNPPL, TBC1D14, DEDD2, PRTN3, ENOX1, ATP13A4, TMEM213, PLS1, THBD, ZIC1, TP53INP1, PRNP, MARCHF3, P2RY2, ASGR2, PCDHGB4, DUSP26, TTLL7, SVIP, ATP1A4, ANKEF1, EFNA2, MAP6D1, NEDD9, AZIN2,
UMODL1, FBXO3, MYOT, NMRK2, OR13C9, PSAPL1, ADAMTS5, ACSBG1, TSPAN3, MAS1, HSPA1L, ABAT, FTHL17, MSI1, KIAA0513, DOK2, SLC20A2, DHTKD1, ARX, PXMP2, TBX4, FGL2, PMM1, UBE3C, MGAT3,
RASL10B, TMPRSS9, UGT1A7, TRIM2, ZNF445, LPXN, DNASE1L3, CLTB, ZNF792, RASL11B, SPX, ANGPTL6, PDE8B, FSIP2, DLL1, SCGN, GPR50, KLHL41, RASGRF2, CALHM6, TRIM62, KIRREL3, FAHD1, LHFPL6, OR4E2,
ROBO3, SEMA3C, ACAD8, IL10, NOTCH2, CST7, PIMREG, SMAD9, ADAM8, RFX6, SLC6A1, RHEX, SIRT7, APBA1, GUCD1, UTF1, KL, SETD4, SLC16A11, IL22, MYL1, ALKBH3, CRADD, ITM2C, GPR15LG,
CASD1, ZNF695, CCR10, CARMIL2, CIMIP6, HDHD3, SSPN, HUS1B, SMYD1, SIT1, CCN2, TYW2, SRI, PGM5, CBX6, CAPN11, MYO7A, TCERG1L, B3GALT1, AGAP1, LDOC1, NQO1, UNG, ATXN7L2, KLRF1,
TM4SF4, SLC2A9, GPR88, GBP6, NEFM, NT5C1B, HEY2, TM4SF5, CYGB, RAB12, SSTR3, SELENOV, FNDC11, SAAL1, SAXO5, SYNE3, FTSJ1, ZNF232, PTGR3, TSPAN15, RCOR3, IRGQ, DES, TMEM225, ZNF783,
MAPK3, DPY19L3, COL4A3, COL20A1, CAGE1, TRMT1L, CELA1, IBSP, SNX8, TSPAN6, MPP4, CERS4, MMAB, ZSWIM3, KLK13, SDCBP, SLC9A6, OPRL1, ODAPH, NRIP2, HLF, STAC3, PEX39, DSG2, SRD5A1,
PROK2, GPR35, SPANXN2, CCDC191, TRAK1, IL40, HEXA, DRC7, NEURL2, FAM174C, FASTKD3, ARL6IP5, SLC49A4, EFCAB14, MOB3A, C11orf68, TRIP11, LIPF, PDIA2, ITK, DEFB136, MIDN, MUSK, SHARPIN, RIPOR2,
SP100, SLC38A10, PRSS57, SHISAL2A, ZNF836, FCN2, ACADL, RAI14, ARHGAP39, MYO5A, METTL6, ZSCAN30, TMEM141, BOLL, SLC67A2, ASIP, ZP3, SEL1L3, KLHL14, CYB5R2, SLC35G1, ACP5, RNASE8, DMWD, CHRM2,
MICAL2, MMP17, ORAI3, WDR54, IL27RA, ZNF286A, SOX2, SDF2, MTAP, SNCB, RYR2, ABRAXAS1, RBP4, SLC66A3, NPFFR1, METTL21A, FMO3, ZNF347, ISM1, NTRK3, EBP, SLC44A3, MYBPHL, B2M, RHBDL3,
OR4S2, ARHGAP28, EPGN, CDKN2AIP, KY, ACOT8, PTHLH, HTR3D, NAV3, ZSCAN32, FBXL17, HOMER3, MNX1, ST7L, KISS1R, DCP1B, GALNT5, HYI, ZNF17, JOSD1, ZBP1, FUCA2, ZNF132, ZNF587B, ARL14EPL,
FANCD2OS, EPB41L3, SFXN1, ZNF174, MAB21L2, ZNF688, PKP1, PGR, SOX15, DKK2, SLC25A17, OR6B3, GNAL, TSPAN4, TNFRSF6B, BICDL1, AIPL1, NRIP3, SUCLG1, TM4SF18, AIG1, HOXD8, BICD1, SPAG1, IGFBP2,
RHBDD3, IFT46, NPY2R, VASH1, H3C3, SLC14A2, PBOV1, SMOC1, IL33, EFNA3, CHML, GPATCH3, PRKAR1B, TM7SF2, HOXA9, APC2, ZNF530, SERPINI1, KIF15, MMP9, MPPED2, MIA3, AXIN2, ITGBL1, AKAP14,
ADPRH, B4GALNT3, SLC22A5, PHTF1, LRRIQ3, OAT, PRDM15, LOX, CDH20, PLEKHJ1, GOLGA3, KHDC4, IGFBP1, WHAMM, BEND2, PAX6, BRMS1L, CYP2E1, PGAP2, CCL3L3, GFRA2, TRIM9, KCTD8, IL11, NMBR,
RBM44, VEGFC, OR2C3, TCF19, LRRC63, EPHX4, SLC2A12, CSGALNACT1, MC3R, SYNE1, TMEM59L, TBCCD1, CDKL5, MYBPC3, HPF1, BOK, GJA5, SERPINB4, ZNF558, TTN, LRRC25, OR8J1, GPAT4, VWA5B2, ZNF701,
UPK3A, ZC3H7B, RAB5A, SPTLC3, TLL1, DIPK2B, CALD1, TDRD5, C16orf46, RHOBTB3, RAB39A, RUSC1, LRP4, PRICKLE3, TRIM15, DOK5, PYDC1, GNAT2, DFFA, DYNLL2, MCOLN3, ARFGAP2, ARSH, WDPCP, HMX3,
TOX, CEP95, MSRB1, TRABD, KLF14, FHIP1B, PEX5L, SAMTOR, KLF3, SLC33A2, CLDN6, SCML1, LIPM, CD83, PTK6, KLRG2, SNORC, RASSF5, ZNF451, GBP5, ZG16, ZMYND12, HDAC9, ASB6, SLC5A2,
QRICH2, CC2D2A, RAB23, MRI1, GTF2H5, VTI1A, EFHB, TOR1AIP2, THBS1, ZSCAN16, NCR1, CD7, ZNF528, SESTD1, USP2, KRTAP15-1, RIC3, OR6C3, DCAF16, ZNF425, HDHD5, KREMEN2, TMED1, RAPGEF6, TPRG1L,
CACNA1G, MCU, TMEM9, ANKRD13D, ITPKA, CTH, VNN1, GIPC3, HLA-E, PRKG1, BARX2, TREML1, WDR88, NCOA6, TSPAN5, KLHL13, PPP4R3B, CDH7, C10orf90, NLRP13, ZDHHC4, FCER2, B3GALT4, TCEANC2, PLEKHM3,
CPNE1, TMEM94, SLAIN1, THEMIS2, SLC35F2, ENOX2, MDH1B, TMPRSS4, HVCN1, SASH1, SUN1, NFKBID, ME3, DOCK9, PTPRA, FST, TAC3, ZNF547, GPC4, CFAP46, SHISA4, IGFBP5, CNPY4, SLC6A6, S1PR1,
CLCN7, THNSL1, JSRP1, ACYP1, FAM177A1, ABHD16B, PANK3, LRRTM1, LACTB, BEAN1, LSMEM1, RADIL, ACOT13, LCN8, S100B, CD274, LRRCC1, FCAR, HOOK1, DAPP1, PLEKHG3, PIP4K2B, MVB12B, SDCBP2, STPG4,
CRY2, CCDC171, ZNF513, SERPINA10, EXO5, SLC23A2, HOXB5, TSGA13, OR1L1, ST6GAL2, TRPM5, ARL8A, ELMOD3, KBTBD4, FOXJ3, GPHN, RC3H2, ZNF235, CYB5R1, FUT9, EME2, ZNF432, PFN2, WASF2, PLCG1,
CCKBR, TTL, HAO1, P2RX5, ZSWIM8, DOCK7, ARFGEF1, GCNT1, OBSCN, GALNT11, ADCK5, ORM2, SOFU1, TMEM160, TEKT2, NOTCH4, ZZEF1, TOP1MT, ZNF665, ARHGDIB, GFY, CD1D, EPC2, FTCD, TM4SF1,
RTN4R, IQSEC3, GLI1, NOX3, NT5C2, CTSL, UPK1B, ZFP14, COL18A1, HES1, DLG4, DOCK6, PRXL2A, TATDN3, RUFY2, PCDHGB7, CDC25C, AGAP3, SLC17A9, TPM3, GMPR2, SLC38A1, TMEM116, XG, TMLHE,
SLC34A3, ZNF843, ACCSL, PLD5, TMEM250, NAGA, ZNF177, HMCN1, LAMP3, MYH7, KCNG3, H1-8, TNS3, COL5A2, LRCH3, IDH3G, ARFGEF3, ZC3H11D, SLC22A4, NXN, COL2A1, C6orf62, SDC2, KBTBD6, FAM219B,
C8orf34, TUBB3, TBC1D32, PGAP6, OLFML3, DYNAP, FHDC1, C9orf43, TTYH1, UPRT, HPGDS, TNFSF13B, CBR3, PTPRT, C16orf95, BPIFB1, UBOX5, ABHD8, MLLT3, BCL2L14, IFI44L, BLMH, SLC39A13, IGFLR1, CCDC39,
ZUP1, OLIG1, OGDHL, GRM6, SCX, SLC19A2, PDIA4, PBDC1, TMEM54, DUSP22, OR5F1, ATG4D, E2F7, BMAL2, PPID, PILRA, ASB10, RIPOR1, UGT1A9, POFUT2, GALC, LIN37, THOP1, GGCX, YWHAH,
ALDH5A1, GNAS, PRSS53, PLXNA3, AKIP1, ERICH1, SLC25A27, GRHL3, SETD3, GIN1, DCX, TLCD1, ZNF93, CCND3, ASB3, MYOZ2, FLNA, MKX, VCAM1, LGR6, GPR174, JPH4, RITA1, OR1D5, PRTG,
LRAT, LIPH, ADAM23, EFEMP2, TMEM72, ZNF268, KLHL20, CFAP90, CLK4, FAM180A, CAT, CEMIP, ZYG11B, SORCS1, KLLN, TMEM129, CFI, GLT8D2, ZNF101, S100Z, TEF, RNF133, WNT16, REST, IMPG2,
ADRA2A, SEC24B, MFN1, ADCK2, ZMIZ1, GNAI3, AVPI1, SCIN, MICU2, MVB12A, SYN1, P4HTM, CHST8, UQCC1, LONRF3, TEX261, SLC6A11, BPIFA3, C1QTNF1, STRN4, TMED4, LEAP2, HNRNPA0, CCDC172, IQCC,
SLC41A3, TMEM221, ASB11, ZIC2, HTR1B, SEC23IP, GAREM2, PRSS35, MACROH2A2, ARHGEF12, XTBD1, SLC35D2, CCDC102B, RGL2, OLFML1, CCDC160, CIMIP2A, KDR, CPNE9, OSCP1, CDKL1, CDK3, ARG1, CEACAM3, AKAP7,
RABGAP1L, SPATA3, HFM1, OR2A12, PIGG, HLA-F, NR1I2, NTAN1, PHLDB2, OR5AU1, ARMC10, ADAMTSL3, MYO9A, SLCO4C1, PEX11B, REM2, ELFN1, TMEM9B, OR1J2, SV2A, TARBP1, GMCL1, FBXL8, MAB21L4, SHC2,
GABRE, HECTD3, NRGN, C8orf33, ZNF511, UBL7, DPYSL4, ACTN2, IRF2BP1, PSG11, NPPB, CTDSP2, UBXN7, IL20RB, FCRLB, DNAJC25, ZNF211, SRMS, GABRB2, LYPD4, PHLDA2, POU3F4, STOX1, YBX2, SAPCD2,
CSGALNACT2, CRACDL, HELZ2, WDR38, PLOD2, PGCKA1, RNF151, TMIGD1, GSTA1, FBXO21, OBI1, RNASE3, CFAP100, APCDD1, DOCK5, OTP, ANXA5, PCDHGA9, P2RX4, PIK3C2B, CACNA2D3, CMC4, FAM174A, PMS2, IFTAP,
NUB1, CAP2, GCC2, EPB42, AKIRIN1, DRAP1, TRIM72, OR5D14, COG5, ZSCAN20, ZBTB3, FOXK2, PCSK1N, SPTA1, CNKSR3, PCDHGB3, SLC27A5, SIAH1, VKORC1L1, LPCAT2, FBH1, LYPLAL1, NIPAL4, COL6A3, ERCC4,
ANKRD29, ERMN, TMEM176B, TMEM171, RPE65, SLAIN2, GPR65, PKDCC, GPAT2, ACADSB, TRAPPC9, NR4A2, RNFT2, LITAF, CENPF, ADAM7, NPTX2, MOB1B, SLC7A9, ZNF468, S100G, CYTH3, C5AR2, NRARP, GARIN1B,
ATAD2B, LRATD1, TAGLN, GDF1, PCIF1, ZDHHC3, BAZ1B, HEXB, KLHL1, NSD2, FAM43B, NHLRC1, NIT2, ZNF708, CIMAP1B, LORICRIN, SFRP4, SLC6A20, MICALL2, MAP2, PROKR1, RXFP2, ATXN7L3B, TACSTD2, SIGLEC1,
C12orf42, SNX7, FAT4, IRX6, NEK6, LINGO3, BBIP1, FSD2, MBD5, PHKG1, SLC6A15, DUSP12, SURF2, PGRMC1, CYP4F3, F2RL1, SLC9A9, MRGPRX2, OPN1SW, ZBED4, NBEAL2, XXYLT1, GULP1, GJC3, MAMDC4,
SNAP29, SLC4A1AP, NHERF2, PASK, ALKBH5, NKX2-5, ZNF629, OMA1, DNAH10, ZNF497, PIK3C2A, CTXN1, NKD1, FRMD7, THEM4, MUC1, OTC, LRTM1, MAGEB2, PDGFRB, MOGAT3, ANKRD22, FBXL6, GRAMD2B, SMYD2,
WFIKKN2, SIKE1, MTHFD2, RRBP1, EML6, ZNF599, H4C7, IGLON5, MAP7

Set: KNS81
cell line derived from central nervous system (Cancer Cell Line Encyclopedia)
Link: https://depmap.org/portal/cell_line/ACH-000479
